iModulon: HexR-1 iModulon
Species: Pseudomonas aeruginosa PAO1
Database: iModulonDB, dataset precise411
Regulator: HexR or GltR
Function: Glucose metabolism
Category: Carbon Source Utilization
Overlap with the known regulon: precision 75%, recall 92%
Method: independent component analysis of an RNA expression compendium
Expression variance explained: 1.11%

Member genes:
- PA2291: glucose-sensitive porin [Cell wall/membrane/envelope biogenesis]
- PA2321: gluconokinase [Carbohydrate transport and metabolism]
- PA2322: gluconate permease [Amino acid transport and metabolism]
- PA3181: 2-dehydro-3-deoxy-phosphogluconate aldolase [Carbohydrate transport and metabolism]
- pgl (PA3182): 6-phosphogluconolactonase [Carbohydrate transport and metabolism]
- zwf (PA3183): glucose-6-phosphate 1-dehydrogenase [Carbohydrate transport and metabolism]
- oprB (PA3186): porin B [Cell wall/membrane/envelope biogenesis]
- PA3187: ABC transporter ATP-binding protein [Amino acid transport and metabolism]
- PA3188: sugar ABC transporter permease [Inorganic ion transport and metabolism]
- PA3189: sugar ABC transporter permease [Carbohydrate transport and metabolism]
- PA3190: sugar ABC transporter substrate-binding protein [Carbohydrate transport and metabolism]
- PA3191: two-component sensor [Signal transduction mechanisms]
- gltR (PA3192): two-component response regulator GltR [Signal transduction mechanisms]
- glk (PA3193): glucokinase [Carbohydrate transport and metabolism]
- edd (PA3194): phosphogluconate dehydratase [Amino acid transport and metabolism]
- gapA (PA3195): glyceraldehyde 3-phosphate dehydrogenase [Carbohydrate transport and metabolism]
